Organism: Homo sapiens
Source: TFLink, small- and large-scale evidence (part 5 of 5)

Targets, continued:
FOLR1, SNX29, ARIH2, LY9, ZNF621, HNRNPA3, ASAP1, UBE2O, OSMR, MAB21L1, PURB, MGA, ISY1, DDX21, SCYL3, VWCE, ANO9, ALG13, FAM167A, CDH1, PJA2, LSM10, TSPOAP1, CKS1B, WNK2,
ANKRD13A, SAXO4, RNF207, ZNF282, PGK1, FAM13B, COLQ, ZNF79, GMPR, SLC25A40, POLD3, LYRM2, SYDE1, TCTA, ZNF763, NR6A1, GOLGA4, DYNLT4, LTBP4, HTR7, ZNF331, ZDBF2, SQOR, SPATS2L, JHY,
C22orf39, GNGT2, TMEM87B, PGAM5, SSBP1, COMMD3-BMI1, VAV3, SNCAIP, SLC25A25, GPR108, LENG1, CTXND1, EFCAB13, STK25, DERPC, SCN2A, NCAM2, RETSAT, LILRA2, SLC7A10, ACSM1, WSCD1, MED30, IGKV1-37, FIGLA,
IL10RB, PLA2G12A, HS2ST1, PANX2, MC5R, ATP5MC3, NICN1, RAB5B, GDF7, BCL2L1, STK40, EDN2, DDX20, CCDC22, SPAG7, MYG1, TAOK3, TFCP2L1, DENND2A, MECOM, BHLHA15, TMC7, KRT18, ATOSB, CCDC61,
DCAF6, CCDC127, CDH8, SPAG4, TMEM214, BTBD7, SCAND3, CCDC102A, ZNF229, STX4, KDELR3, KREMEN1, ANKRD34C, DLG3, HHEX, ADA, PSPN, S100A11, PMPCA, DBR1, TLNRD1, HDAC6, ARL2-SNX15, PIDD1, KIAA1549L,
LRCOL1, FGFR4, PROCR, IFT43, FRMD5, NAT1, TOMM34, FIBP, KLF11, UBXN8, PMS1, ORC2, PRDM8, SH3TC1, RFPL2, ANKRD16, ZNF768, SMC3, MAPK8IP1, RPS20, MBIP, AIMP2, ADGRV1, TPPP3, NAIF1,
PAQR5, SLC38A8, ABHD17B, BTG2, SLC43A3, PARD3, CDKN1B, TMEM127, TNS2, SERTM1, CYB5A, CCER2, SELENOW, NEBL, BEND4, RAP1GDS1, MSI2, TTC7A, LMX1A, RAB10, COG1, DNAH1, ZBTB41, COP1, EXOSC3,
MAPK13, PIK3CA, SMIM14, PTCHD1, WDR47, H2AX, UBE2N, MRPL21, BIRC2, ZNF285, DEMA1, LYPD3, RNFT2, DDX5, OR9Q2, ATP2A1, IQSEC3, TOMM70, DOCK3, FAHD2A, LRRC20, SLC6A13, FBXW10B, MISFA, IMPG1,
MSLN, BCS1L, PFN3, DNA2, EPPK1, ITPR1, EXOC5, CSTB, SYT2, PIK3C2B, TAGLN, FUZ, RELL1, FBXL3, FMR1, FNDC8, HSD17B6, PUM3, ADRA2C, CLPB, HLA-DPA1, NDUFS1, OGFR, STAG2, GDPD1,
PVALEF, PNMA8C, NSD2, DYNLL2, CNP, PTBP2, CLDN10, VEGFB, RALGPS2, CCBE1, CACNA1C, STK31, WDR3, JAK1, VSIR, RUNDC3B, CALU, WDR20, SLC22A5, UBP1, ANKFN1, MPI, WFIKKN2, PAOX, SHLD3,
TRBV4-1, TEX19, HELZ, CABYR, HCCS, GOLT1A, EGR1, THAP7, KRT73, PDPN, KBTBD11, STYXL2, CCNJL, RAD51AP2, CERS4, ASB7, BDH1, NFKBIZ, GREB1L, TNNI1, JAZF1, GDE1, CACNB2, LNP1, TJP2,
MFGE8, ZNF8, RSPO1, CSNK2A2, PARL, KPNA5, IFI16, RAD51C, TRAV27, MRPL24, L3MBTL4, ATP5PB, EPOP, ZNF587, TPTE, IGHV3-21, PEAR1, TFE3, SLURP2, KEL, ARID5A, SRGN, RTP5, NODAL, ZNF354B,
AKT1S1, ARMH4, SYT13, L3MBTL1, PDXP, PPOX, UBR3, ZNF135, UBE2L6, PACS1, BRI3BP, DSN1, C1QTNF4, TAS2R39, KCNA5, EVA1A, ARL13B, KPRP, SLC41A1, PRTFDC1, IGLV2-33, TMEM255B, KCNN3, SAE1, NUCB2,
CRTAC1, KCNJ12, OR2L13, RFPL4A, RIMBP2, PRDX5, ATG3, P2RX6, YAP1, RPGRIP1, CTSB, DCTN3, PREX1, UBE2Q2, ISM1, ZNF48, RPL17-C18orf32, TEN1, POT1, TMEM45A, BICC1, DERA, HOXD10, CAST, NEK1,
SNX31, EXD2, ARHGAP11B, TP53BP2, PLPP4, ATP1A1, SLC38A11, RAB14, PML, DPYD, RBP7, ABCC9, HS6ST3, ZNF385B, CCL17, RIC3, TMEM138, KDM6B, CEACAM5, PTPRF, CST11, TBC1D19, VSIG2, RPL11, PIBF1,
SMUG1, TSTD2, SEC11A, DOLK, UBQLN2, TAF9B, DMRTC2, SPEN, NAP1L2, KICS2, OLIG2, GFI1, TDRD6, SLC13A2, C20orf141, MED11, CSMD3, CUX1, MCTS1, CHST13, TM7SF2, IGHV3-13, ETV5, NKAIN2, RPL28,
HS6ST2, NCLN, NR1H3, ZNF143, RPE, KRTAP10-2, UBE2K, ABCC1, UBE2H, GPBP1, IL1R1, RPS6KA5, NDUFA7, YPEL2, CCDC167, BEND3, PCDHB15, ANXA11, BSPRY, SMIM15, CCNA2, SCHIP1, SLC19A3, ZBED6, NARS2,
ATP2C2, CMTM2, TMEM213, UTS2B, DSCR8, SLC5A9, TTC12, NT5C2, MTPN, GSN, RDH13, FBRSL1, ARGLU1, TRIM44, SOX13, NDRG4, BPI, FMNL3, TEX26, TMEM116, NFKBIB, HINT1, MRE11, SPIN4, SEM1,
CYB5D1, DAPK2, LRPPRC, GHRHR, INS, C6orf58, WIZ, NCOA3, IFIT5, LIMA1, EPN2, SLC16A13, NDC80, ATP10A, TMEM238, KGD4, CACNB1, GRIK5, MAPKAP1, SEMA7A, SMYD3, GABARAPL2, TRGV8, VRK3, ARSI,
LEKR1, SMIM43, GPR158, FAM86B1, ADIPOR2, ECT2L, SYCP2L, PCMTD1, TRIM52, RPL36, GASK1A, MTSS2, RNFT1, SLC17A7, RAPGEFL1, DBI, UEVLD, IZUMO1, CHRM1, FOXN1, FUOM, MRPL15, GNG13, ST8SIA4, SSTR2,
LYPD2, CPSF4L, HVCN1, LTO1, DDX60L, TLCD3B, IFNA5, MOGS, HGSNAT, ATOH8, RABAC1, PRSS50, NUDT12, PROM2, FKRP, ZNF440, SEL1L2, PPFIA3, FOXO6, TCF3, USP25, SLC25A15, IL11RA, ALDOC, FHAD1,
POU3F1, GPR101, STX1B, IL21, HGS, REDIC1, TUNAR, CCDC188, SLC6A1, TRBJ1-5, PKM, PGA3, CES1, TAF13, BYSL, P4HTM, MYL2, C10orf90, PDZRN4, SBF1, MYO18A, PFKFB4, ESRRG, ALKBH3, KIF23,
PCTP, ECRG4, LOXHD1, TUBB1, PRAF2, CCDC142, COG3, ZNF408, LIPG, EPHA10, UBQLN1, ERICH6B, RNASEH2B, FCER2, CX3CL1, MIP, USP17L23, POP7, BAZ1B, MDFIC, KCTD14, PPP2R2D, PCDHB7, CDK10, C4orf50,
FNBP4, TNFSF12, CD82, AMDHD2, RAE1, PELI1, NPFFR1, KRTAP2-4, GLRX, DAZAP1, FBXO38, CD101, TLR1, ANKRD55, SMARCB1, ERMP1, PROKR2, NOTCH2, PAX7, NXT2, DMC1, PGLYRP4, RAP1GAP, XTBD1, COL26A1,
HSD17B12, CCDC15, GRSF1, PDE4C, LYST, ZNF251, TDP2, SLC22A23, CNTN3, TCAF1, ESD, RTL5, GCNT1, HOXA9, CCT6B, STRC, CCM2L, CPPED1, BNIP2, ALOX5AP, ZFAND2B, COPS4, GLA, FAM171A1, PITPNB,
THOC2, ZFAND1, CD209, DLX5, PSMB4, PREB, WDR25, RBM18, CCNO, SNRPB, PTEN, RAB11A, MNDA, BCL2L12, EPHB4, CYP20A1, TSPAN16, BCORL1, DGKB, STT3B, KIAA0040, SFSWAP, TRMT13, ARRDC5, DNAAF19,
MIR9-1HG, C1QTNF12, PDGFB, TCIRG1, TEAD1, LMO4, RBSN, NOMO3, MGAM, YPEL1, LITAF, SERBP1, NOA1, SMNDC1, VAV1, CYP26B1, CCNG2, ZNF71, SUMO1, ZMYM6, WTIP, AHCTF1, NR2E3, SORL1, ECE1,
BRSK2, CASD1, NAA38, ERG, TOMM40, BMPER, MKS1, POMK, SLC4A3, CDH15, NOVA1, RGS9, RUFY3, ARID1A, MYH10, DCLRE1B, SPTAN1, PROC, MCU, DUSP4, TRMT10C, TET2, GABRA1, SART3, SLC25A13,
DNAJB1, SGCA, NDN, SH3PXD2B, GPD1, C2CD4B, GAS7, FNDC10, MYO1E, GGT7, RWDD2B, HIVEP1, CSF2RA, LAMA1, VGLL4, NACC1, GTF2H5, BUB3, PHF11, PROS1, TRIM15, USP31, PABPC1L2A, LYRM7, DHX30,
SIAE, LGALS9, IGKV3-11, LNX2, RNGTT, FAM53A, TSSK1B, AGGF1, INPP5K, PBX3, COL16A1, ZNF805, HACL2, GLRA1, SLC7A8, PLSCR2, TOR1AIP1, LGALS3, ZNF624, ATRIP, CYP2E1, ADGRA2, CITED1, GAS2, KCNJ3,
MT-ND4L, AKIRIN2, COX7B2, MYO7A, CTNNA2, MTMR10, GATAD2A, NVL, NINJ1, ANKRA2, HOMEZ, TRIM77, PATJ, MDK, AREL1, PPP2R3B, ACAP3, RUMY2, CEP295NL, TMEM223, ARPC4-TTLL3, ADGRG1, FASTKD4, ACYP1, ATRAID,
CREG2, SLC10A1, TRHDE, IGHJ1, GRIK3, CRIPAK, OPA1, MTHFR, PRKCH, OXNAD1, MYZAP, GPR160, HAX1, DDX10, PPFIBP2, UBAP1, GAS1, TRMT112, GPX7, TBK1, TNN, SH3PXD2A, DNAJC10, FBXL19, PPP1R3E,
PEX26, PSMB9, DDHD2, EGFL8, ZNF710, CALB2, UBA1, SMAD3, CARD9, CKLF, KRT38, PHB2, CPXM2, PJVK, FBXO36, TBCCD1, GIMAP4, HIPK2, TMUB1, SPPL3, RBBP6, PPP1CA, RIF1, HOMER1, TRAJ19,
GNA14, MAN2A2, TUB, PTER, SLC45A1, ZNF321P, ITPRIPL2, OSBPL5, TRMT1L, PODXL, TEX38, ZNF708, HOXD13, SYT11, ZNF787, ZPBP2, TAF1D, LSM6, ZNF555, DBNDD1, QRSL1, MMP15, POLR2M, GLB1L3, ZNF714,
MORC3, GLMN, ZNF18, FRMD1, MCHR2, USP34, PRR16, ZNF582, PRKD1, BFAR, MUC20, ULBP2, KLHL29, PRR27, DNAJC6, DMAC2, NRARP, WDR5B, TRAPPC12, ATXN2, XAF1, UBR7, THBS4, TMEM121B, SEMA3B,
PGD, MBLAC2, NPY1R, C3orf38, CDCA8, MYCBP, ASIP, CETN2, CDC25C, TENT4B, ATP10D, TRAF2, KLK8, GIPC3, HOXD3, ZNF326, TMEM115, NFIA, XPO5, TRAPPC1, WRAP73, LYRM1, HKDC1, HEXA, GALNT6,
MRPS35, YWHAG, RALY, SLC29A1, GRAMD1A, SMIM5, METAP1, PPP6R2, GMPPB, VSIG10L, MTMR14, ENTPD8, SPATS1, ZNF844, MTARC2, AFG1L, DAZAP2, TERF2IP, BEX4, CCAR2, PRAMEF19, SWAP70, CFAP44, TRAJ45, SLC35B4,
LBH, LTBR, IRAK1BP1, MSN, AADAT, EEF1D, NOSTRIN, VPS26A, LTK, ZKSCAN3, PEX11G, PPP2R1A, CFAP97D2, DTHD1, TNS3, GABARAPL1, ST8SIA2, TBC1D9, GNAI2, ZNF225, GABRB2, ATP1B1, ZNF724, POGK, EGFL6,
MRGPRE, KATNAL2, ASIC1, CFAP61, UGDH, COQ6, FAIM2, ZDHHC21, GBF1, CCDC42, GPR15LG, AMDHD1, POC1A, XAB2, MT-CO1, HMGXB4, NHLH2, FREM2, BAIAP2, NIPAL3, FAM8A1, PLCXD2, MAPK12, CLSTN3, AHCYL1,
LXN, ERICH1, DHX36, DUSP10, MSRB3, NMB, TTYH3, KDM5C, PDE6D, LARP4B, BST1, NUDT14, MYO9B, VMAC, ZNF831, GPX1, WHR1, SULT1C2, TADA3, SERPINB8, DRG2, GTPBP4, SCNN1G, SDK1, ENO2,
FBXO9, ZNF706, NRAS, GFI1B, STON1, BCKDHB, DLX6, PMAIP1, ATAD5, ZNF516, HYCC2, RBM41, TXLNA, DHFR, SYNPO2, LMTK3, RINL, NUP85, ADCY1, SPATA13, PGRMC1, MAG, CABLES1, C1orf53, VMP1,
NOTCH4, KLK14, ZNF141, PRDX3, FANCD2, SMIM13, TARDBP, RAB11B, VCP, TEX29, HOXC11, RNF25, PIGU, JDP2, FGD6, EIF4A2, GRK3, POLR1E, MED23, MIF, KCNMA1, GALK1, DNMT3B, TM4SF20, SCAP,
ACBD6, ZSWIM4, MSH5, LRWD1, ZBTB47, MLXIP, ADAM10, NME1, SNTB2, HEY2, SRP19, PPWD1, CCDC50, PRH1, YIF1B, ROBO4, CAPG, ZNF607, MARCHF5, GJC3, LRRC55, SMURF1, ZSCAN12, HSPA1L, ZNF2,
MYORG, ABCD4, CRAT, APOC1, ZNF41, MPP7, ATXN1L, GPR4, CILP2, VAC14, GPR12, CNGA1, SYCP2, PCYOX1L, NXPH4, ZNF510, ZNF609, PELI3, KDELR1, IL6R, ZDHHC6, UCHL5, TFPT, TES, CD3G,
TYW1B, KDM3A, FGF17, MT3, CASP3, COA8, CAMSAP3, KBTBD3, POU5F1, MFAP1, PYCR2, FADS3, GSPT2, CREBBP, KCNK16, ZP1, SMPD1, EMP3, CACNG1, CDT1, SARS1, TRNP1, ADHFE1, IDH1, DRG1,
NEDD1, CBFA2T3, VPS35L, BPNT1, BRF1, CFAP20DC, DMD, RIN3, HMGCS2, IRF2BPL, REEP2, OR51D1, ZCCHC18, ANXA4, CPAP, C2orf69, CAPN13, FSAF1, ZNF546, ADAM19, RHOBTB3, KASH5, PSMG3, KLF7, TM4SF5,
NBR1, RABGGTB, ARHGAP23, MYL5, TMEM39B, PDHA1, C11orf98, CEP170B, BLTP3B, ALDOB, UBE2D4, POM121L12, STX16-NPEPL1, NFIL3, LYL1, UTS2R, SCO2, SEC14L2, U2AF1L4, TFB2M, CDK7, ZNF428, MT1E, CARD11, POPDC3,
BMP2K, AKT3, METTL21A, FER1L6, SARM1, UBE4A, CPT1B, PHPT1, STX18, ANKRD18A, FSCN2, ADAM18, SENP3, CIRSR, CELF4, NPPC, ANK2, SLC8B1, MSH3, PGM5, TBCC, IDE, CFAP97D1, HPS6, WDFY3,
AGO1, IGLON5, ZFP14, EID1, LDOC1, SNX27, CYB5R4, FBXO45, PBX4, BMP15, PIF1, WWC3, RNF220, KRTAP10-6, USP15, POFUT3, TEDC2, SAV1, CEP85L, CLIP3, ARHGEF7, TLR6, FOXP1, TRBV27, NEURL1,
ZNF423, DOCK5, DZIP1L, FAM78B, SLC10A4, BCAR3, SKAP1, MLLT6, WWC2, PAFAH1B1, GPR132, SLC22A17, ADPRM, SLC16A11, PPP1R36, ZNF35, MCRS1, GJA5, AKAP7, OCLN, CDC27, RPL36A, GPR3, RNF13, ZMAT4,
PWP1, TBC1D25, ZBTB25, VANGL2, TMEM61, PLEKHG4, UTP20, ACSF3, IGHV1-24, FOXD1, IFFO1, EXO1, RBM4, PADI2, IL36B, PDE8B, DDX3X, ALKBH2, GPAT4, SLC71A3P, ASZ1, VPS13C, ZBED11, VPS37C, TAFA2,
RXRA, TENM4, IZUMO4, TMX1, ASXL1, EID2, MRPL39, SAMSN1, EIF2B3, CFAP53, FRK, INTS8, INPP1, LIG1, MT1B, MINPP1, CD276, GNG3, KHSRP, BSCL2, COBLL1, ALG10, SENP2, ITGAM, GRIA4,
DPYSL4, EMC4, SCN11A, TAS2R38, ARMCX4, GPALPP1, TKTL1, CHRNA2, ZNF598, SLC16A5, NPIPB2, GLT8D2, TMSB4Y, ZNF664, OR7A17, RACGAP1, ZHX2, ATG13, ZSCAN26, TREML4, CD1B, VPS50, KIAA1755, LSM5, H2BC3,
MARCHF7, SFTPC, BOLA3, NRXN3, MCC, NALCN, HIVEP2, AJM1, WWC1, TTBK1, ITM2A, SCPEP1, ZNF57, NBEA, SMARCAL1, ZBED3, MINDY1, KCNG4, GIGYF2, QRFP, APTX, GRB10, MTHFSD, TRGV4, SLTM,
ZNF562, TRIM64B, SEC14L5, MAD1L1, NR1D1, SLC4A7, LMOD1, PDGFC, DYNC1LI2, URB2, PDE11A, TTC21A, URI1, PLXNA2, ZCCHC2, NDUFS7, GTF3C1, RP1, IGSF22, DEGS1, AIG1, DAPK1, RIDA, APOO, ZMYND15,
RPS12, RARRES1, FBXL20, PLEKHA5, XPNPEP3, SIRPA, UCMA, HAUS1, RPL19, RPP25L, LSM12, NEUROG2, BHLHE23, MTURN, FGA, MTRF1, RGS22, TMEM14A, VPS28, PSMD3, TCFL5, NFE2L2, FCAMR, PLTP, HECTD2,
PIK3R5, BRAT1, PDRG1, NUDT5, C19orf73, MAP3K4, VDAC3, SLC10A7, CIMIP4, EFCAB5, ZNRF3, TAOK2, WNT9A, RABGEF1, MTRR, HNRNPA2B1, LEMD3, DUSP28, LDHA, VPS51, CNEP1R1, DAND5, FXYD3, USP16, DUSP12,
AQP12B, CCKAR, MSMP, DRGX, HMSD, SYN3, JARID2, LEPROT, TTLL12, PCCB, BORA, DLG1, PDSS2, ANKRD36B, TCERG1L, RDH10, SNAI3, PAPPA2, TMEM39A, RAB6C, UNC5CL, SRP9, HECW2, GIMAP5, SLC38A7,
MLF2, LPGAT1, GADD45GIP1, MT1X, TPT1, COQ8A, GPR161, VPS33A, FCHSD1, EZR, PROP1, ZPR1, UNC50, BRIX1, P3H3, MYL6B, EXOC2, NBEAL1, SNAPIN, ENTREP1, EBF1, FAM24A, UBE2Q1, TSTD3P, TMEM132D,
CYP24A1, TRBJ2-2, LCOR, DLL4, DUSP13B, ALDH1A1, NOS1, CD4, SERPINB5, MRPS26, ANGEL2, IL17REL, SLC22A3, OBSCN, ACSM5, GPAA1, AANAT, ATP5F1C, CCDC88B, ANO2, DNMT1, C19orf44, TERF2, SPP1, ITGB8,
CACFD1, DBH, ACLY, TLCD3A, UBA2, ANKRD60, PPP5D1P, EIF5, TMEM54, ARAP3, PLXDC1, XRRA1, MS4A3, CCL27, IFT70A, MZT2A, FOXO3, TENT5B, HLA-G, ZNF618, SNRNP35, CCT2, TLR3, SCIN, CD300LD,
MCM8, RNF216, NUDT17, COBL, ADAMTS12, SSH2, BBS1, RD3L, GAL, ARID4A, TUBGCP2, C6orf136, CA10, SMIM30, CDH2, SLC35A2, ONECUT1, MPND, PAK6, BSG, TGFBR3L, GABRA5, RIPK4, IFI30, MAPRE1,
HAUS3, COPS6, ZKSCAN4, RRP8, HAO2, VASH1, POLG2, STX8, PKNOX2, CCSAP, TSPAN31, RBM20, LPCAT3, WFDC8, FGL2, CPN2, ZNF773, PNPLA8, ZNF37A, HNRNPH2, LAPTM4B, ZNF688, CBR3, DNAI1, PMP22,
RPS27L, SLC4A11, RBM19, ICE2, NUDC, TSPYL4, PSD2, DISP2, PRDX1, SELPLG, EML3, FGF4, SMOC1, TRAPPC2B, CASP6, CXorf58, EXOSC6, TOX2, EIF4G2, TENT4A, FOXRED2, MTMR2, TEPSIN, FBXL8, IL2,
MTRNR2L1, TMEM183A, ADORA3, UCN, ZC3H8, CENPL, CDYL2, REG4, HEYL, UTP3, EFNA1, USP1, ELP2, CUL3, UBE2B, FRAS1, HOXA6, SEPTIN1, SMIM24, PPP2R5E, LHFPL4, NR2C2AP, PRRC2B, ARPC3, MAP2K3,
GSTP1, SREBF1, FBXO48, RBBP8NL, PCDH15, UTP15, CAMKK2, ARCN1, ZC3H3, BEGAIN, GPHN, TBX18, ZNF544, LDB1, INO80B-WBP1, ADRA2B, C10orf67, OSTM1, USP24, HACD3, ADGRE1, C8orf88, RPS26, NFE2L1, CAP1,
NAE1, HLA-A, FAM117B, BLOC1S5-TXNDC5, ZNF730, LOXL4, FRS3, NR0B1, NCAM1, RTP4, BORCS7, FXYD6, ZBTB21, GJD2, SLC6A15, HS3ST5, TAF1L, TSPAN5, ZNF816, GATA5, MIGA2, RPS4Y1, SRRM3, ZNF142, ZFYVE26,
PDGFRB, PAF1, PPP1R21, OR8D2, TFPI, KRT10, REM1, TEX22, ZNF526, PARVG, MTFR1L, PPP1R1B, VPS25, CNOT2, LPIN2, USP51, TMIE, PHC3, AKAP6, CSNK1G2, LTBP1, SUB1, LOC100509620, TJP1, ANKRD30B,
UBAP2L, XYLT1, COPS9, PIM2, AIPL1, FAXDC2, SCN7A, P2RX4, ST3GAL4, CFAP221, PON1, QTGAL, RAB34, SLC15A1, RPP30, ALOX5, LARGE2, C17orf75, UQCR11, FBXO7, LRIG1, NKX6-3, RNF130, ETAA1, POLR2K,
MS4A6A, USP43, STXBP4, FRY, TRANK1, TINAGL1, SLC5A7, FBXL12, PCGF5, RIIAD1, RNF24, WDR1, ANP32B, TUFT1, TM6SF1, CBLN4, GGNBP2, SUSD2, LTF, TMEM98, VAMP8, SIAH2, PIP4K2B, GCA, TRAF6,
XYLT2, LCE3A, AKAP13, HDAC10, H2AJ, DIS3, ZC3H15, ADGRG7, TBC1D10C, ZBP1, ASTE1, TRBV23-1, NAALADL2, ITGB5, OR1S1, SEC14L3, FAM120AOS, KCNT1, TMEM100, TMEM94, EWSR1, LNPK, DUSP14, RASSF3, WNT3,
STEEP1, ELP6, TRMT1, SRFBP1, NFIB, MYOM3, CAPN10, MVP, PCGF1, ZSCAN21, MRPS31, ANXA2R, SHC3, BCDIN3D, BNC2, DMRTB1, DBNL, CACNG6, CRABP2, SMC5, NOTCH1, HSPD1, USB1, TPCN2, RGS8,
LYPLA2, PHKA1, MT-ND1, CDKN2AIP, FBXL5, GCH1, PSPC1, CFAP57, SCG3, ASB9, SNRK, PITX1, TRBV5-5, KCTD6, CACNA2D3, TBC1D31, C1GALT1C1, TCTN1, LMBR1, ABCD2, STK32B, RSPH3, RBM3, ADAMTSL2, TMEM200C,
PPP1R37, NDOR1, CFAP46, RIPOR1, UBR2, DGKZ, SPRYD7, KCND2, C1orf216, TRIM59, C7orf57, TMEM244, OGFRL1, NEK11, ATF7-NPFF, BUD31, MYOZ3, PRMT2, GSTM2, PM20D2, RNF2, SEC13, ACO1, SKA1, WTAP,
MPZL3, ADAMTSL5, TMEM70, MCM2, CENPBD1P, ENPP1, ZNF511, DCTN2, PLEKHF1, KIF2A, PPP2CB, GPN2, PSKH2, LRRC53, PYGO2, MAGEA12, MPP3, TTLL5, CADM2, ACADL, UGCG, REEP3, IFT46, EIF2AK1, CC2D1B,
FAM234A, AQP3, RAB9B, KLF1, CPB1, TMEM205, TICRR, AP4B1, RPS19, NAT16, HPGD, TMEM126A, ACTB, PPFIA4, MRPL3, TOX, CFAP206, NHLRC2, SLC25A42, ZNF853, TRAJ47, GK5, TGFA, SHISA5, BLACE,
IPO11, SGPL1, TRAF5, GM2A, GPAM, PCARE, DENND6B, C1orf174, PGM1, SEC62, KIF26B, FBXW5, HDAC1, USP4, GRIN3B, RTL8A, PPP1R14C, SLC1A1, SLC41A2, APBA3, CHPF, SUSD4, ZNF410, MAP3K20, SETD5,
PDXDC1, AK9, NSD3, BTBD16, EPS8, VIPAS39, UCN3, STX1A, SH3BP5L, CCNB1, ATP8B1, FSIP1, NMRAL1, EPC1, CTNND2, KCNS2, PTPRN2, RASSF4, RESF1, PJA1, PLAUR, TRAJ17, KCNMB2, JPH3, COXFA4,
KRTAP1-4, IQCE, FASTK, CHD5, CD81, PABIR2, MKRN3, MARCHF11, ECI2, EDNRB, RTCB, HSPE1, PGAP3, SLC35F2, MFN2, AQP6, ZNF420, TUBB4B, ZNF485, RAI2, PHYKPL, SLC6A19, JMY, ADAM30, BTLA,
SLC4A1AP, CRYM, TUBA4B, SRSF1, GCFC2, CERS5, OTX2, PLXNA1, CLIC1, MPST, NEURL3, PARP2, TCAP, EXOC3, CPSF2, ATG7, CCDC32, SMIM35, CDIPT, SH2D4B, FRG1, RTTN, TOP1MT, FAM133A, PPP1R15B,
AR, COASY, DIDO1, RCAN2, GYG2, GATA6, TRAPPC2L, THSD7B, RUNDC1, JUP, EFNB3, GPR17, TRMT10A, MRPL55, VIRMA, TMEM182, SNRPG, MCM3, POP1, LANCL1, SLC6A2, EXOSC7, FLRT3, ZNF669, PAMR1,
GSTO1, CHEK1, ETFBKMT, NFKB2, ARHGAP30, SLC4A4, KCNK13, MFSD1, ZNF700, PNPLA6, SEMA3D, RNF26, PAN3, JSRP1, CS, VIP, SCRN2, IPCEF1, SNRPA1, CMTM4, HEBP2, AKR1B10, TRIM29, FXR2, TACC1,
ZMYND10, ARFGAP2, EEF2K, PARP14, ANKH, ZSCAN5B, KBTBD2, FBXO30, FLT1, CHI3L2, CDCA4, TNFRSF11A, GALNT10, USP45, HIP1R, TFAP2B, SLC23A1, ALG8, BECN2, MVB12B, ZNF789, ARFRP1, INO80C, GLO1, RAB43,
PGBD3, GOLGA8B, EBP, TNFSF14, GAPVD1, LOC102723971, LGI3, TACR3, TMX3, LPXN, CYP4F8, CRLF2, EFR3A, ZNG1A, SERTAD2, MTMR1, NPPB, SIRAL1, TLCD5, HMG20B, CTNNBL1, TBC1D4, GARRE1, FNDC5, DPYSL3,
RHCE, AP2M1, AIFM1, FHIP2A, SOX11, ADGRF3, FAM161B, MUC4, ATP5PD, RPS6KC1, MRPL40, TAF3, CCL11, SRRD, MAGEF1, ZNF84, SPDYE4, C1QTNF9, ZXDC, RNF38, CYB561D2, OR10G2, PEX3, SLX4IP, SLC27A2,
PRKD3, DNAJB13, METTL6, BOD1L1, FBXO2, VANGL1, TLE5, PSMD5, SLC8A1, HIF1A, FASTKD2, PRKAR2B, USP7, PROK2, RPS10, ZNF670-ZNF695, ZSCAN1, PRIMA1, CCDC51, ERBB2, CFAP210, NCS1, LELP1, CPS1, MBD5,
RSBN1, HARS1, CECR2, ACKR1, PAK4, PIWIL2, FBXO46, CREB3L2, RARG, DPEP2NB, CHTF8, MTO1, IGLC1, SAMD4A, B4GALT7, ARRB1, GPSM1, PIGH, TUBG1, SGSM2, RGS14, TANGO2, NCAPH2, TRBV9, NELL1,
BTN3A1, PHKA2, FGF1, LDB2, PXDNL, ACBD7, LOC440313, ABCA6, RNF113A, CRNKL1, TAF10, PLEKHA8, IQCN, EVPL, CHRNA4, LIG3, GUCY1B1, SLC35A4, TAP2, FAM90A1, UBA52, RAB27A, CALR3, STBD1, IGFBP7,
EGLN3, ATP7B, SPINT2, ATP13A4, AMZ1, CDC34, MCHR1, CRHR2, SOX7, SEC23B, SUN3, CALN1, PHAX, CLEC4G, ALDOA, RND3, ARHGEF10, KLHL26, DDB1, QKI, EFHC1, FZD2, ZNF80, GOLPH3, EDEM3,
SEL1L, TTC23L, PBX2, CHCHD3, NEUROD6, HSCB, EPN3, AAK1, HSP90AA1, ABHD14A-ACY1, TSEN2, MXRA7, SAPCD2, FAM229B, FAM193A, C1QB, SLC22A7, CMKLR1, ARHGAP33, SPAG17, UMODL1, FAM182B, CLDN6, SIMC1, MLIP,
FPGS, GNAI1, IGLV10-54, BRICD5, ZCCHC24, TBXA2R, ZNF608, FEM1B, VPS13B, TMEM158, NOAZFP, SNRPB2, DMAC2L, LSM8, CD300LB, NELFCD, PARS2, MTMR9, PSMD1, PRR3, PAIP1, KLLN, EIF4A3, RTRAF, ANO5,
NDEL1, TMEM50A, IL5RA, PCDHGA7, ZNF774, PRPF18, GLG1, SCYL1, SLC20A2, C12orf76, RHOU, RPH3AL, RPS19BP1, TRAF3IP3, ZNF575, FAM89B, USF3, HARBI1, TSPYL2, PPP2R2A, OTOS, TMEM88, MED24, CDK2AP2, SFTPB,
JAK2, AEBP1, FBXL9P, PDYN, POLR2C, BRWD3, SERPING1, DNAJB14, VPS36, EIF2B5, PARP15, BARHL1, FEM1C, TULP2, POLL, LRIG2, FIS1, VKORC1, TIGIT, TCN2, ACOT4, KIAA1614, RPS10-NUDT3, EP400, PRSS1,
PCDHGA9, EREG, RBM11, CNDP1, ID4, TMEM139, GBA2, MAPRE3, ZNF780A, LARP6, ZC3H12C, TRPC1, ARHGAP32, TTLL10, CHMP2A, CENPE, CPE, KIAA2013, IL11, FBXO47, TNFRSF13C, MAIP1, SELENOK, MXD1, CELF1,
ZNF770, DEFB104A, TPMT, SNRPC, CC2D1A, MED16, CYP2R1, PIGA, HCFC1, PLCL1, TRH, SESN3, BIRC6, GJA4, CDADC1, NR3C1, PLSCR1, MEF2C, NSMCE2, CFAP144, LYG1, CPTP, PARP11, CDH13, NSFL1C,
RAB12, RAG2, DIPK1C, TOR2A, RFK, PLA2G4D, RNF41, SCG5, DNTTIP2, QNG1, HACE1, TMPRSS3, RPA2, ELP3, RPL41, DLK2, SKP2, SIRT2, TEX53, NDUFB5, OSTF1, CHGB, CCDC34, SPMIP4, NR2F2,
MKRN2OS, GABPB2, RBM45, FTH1, ULK4, NME3, TGM7, ZSWIM7, LMO1, AMBP, FERD3L, SH3BP1, NTNG1, PTPN5, N4BP2L1, POM121L2, PSME3IP1, SPNS2, HRCT1, AFF4, IAPP, CTCFL, SOX30, NOS2, HECTD3,
NPSR1, KIAA0753, C8orf74, NR2F6, CAND1, PAXIP1, MOCS1, UXS1, CYTIP, ARL6, NPHP1, CTSD, BCAT2, HELB, MACROD1, EIF3D, RTEL1, ATN1, MTRNR2L6, RABGGTA, RNASE1, KLK7, ADAMTS20, TRIM36, CHCHD5,
GEMIN2, NEFL, SUFU, CRADD, HDAC9, IGF2R, KLHL6, CALM3, HAPLN4, DIO1, HOXB1, KCNF1, MICU1, SLC35B2, RPS6KA4, CTTNBP2, TTLL4, RTF1, CCT4, CRY2, GEMIN8, NMRK2, OR12D3, GABRG1, MIPOL1,
KAT2A, P3H4, CATSPERQ, LMNTD1, PF4, MARS2, C8orf34, CCDC170, GPR107, MAN2B1, BRD7, ELP1, POLE3, TRIM41, ZNF536, BRK1, ITGA4, MIER3, GPR63, ARMH2, DLAT, CGREF1, GTF2E1, BTN2A1, FAM185A,
NUBP1, CBFA2T2, FAH, FIBIN, TRBV11-1, ID3, LRRC61, ELOA, DNLZ, WASF1, HK1, RASD2, LRFN2, POPDC1, GOT2, PHYHIPL, ERRFI1, PYCR3, NAA25, IQCH, HDDC2, PARP6, TTC39A, CCDC33, H2AC1,
DNAJA4, SLC25A38, RPL3L, MICU2, ZNF432, NUP43, KRR1, LYNX1, GAK, BACH2, OR8D4, ALOXE3, MEGF6, NPM1, ZKSCAN1, FBP2, EML6, LIPI, RASGEF1A, DKK1, CLBA1, CEACAM6, DPP10, TSEN15, SLC25A53,
NECTIN3, CPLANE2, GPR26, ST6GALNAC3, COL25A1, PIM1, PTGER2, DDA1, PIGZ, C1QTNF8, GABRA3, VSIG8, FHL1, SMARCAD1, RLIM, CSPG5, MED14, TTC34, TMEM119, RAD21, PDE1C, UBE2L3, ZNF236, ITM2B, DELE1,
PPIL3, DHX32, KIF26A, H2AC11, FAM219B, TUBGCP5, TAF7L, ACD, OGG1, BBS2, DYNC1H1, PELI2, CNTLN, TFDP1, BTG4, TPI1, KRTAP10-3, PANX1, DET1, CCNI2, FAAP24, RAB6B, CMTM1, IDH3A, GSG1L,
SIX6, CKM, NCEH1, ZDHHC5, GOLGA8A, COLGALT2, DOCK4, TWIST2, AMMECR1L, RAB3B, BCL11A, PACSIN2, GFPT1, DEPDC5, XRCC3, AHNAK2, EDEM1, CYP4A22, KRTAP12-2, USP8, LDLRAD1, OR51T1, HNRNPF, ERH, FLAD1,
LSM14A, EGFLAM, MX1, LYZL4, LGR5, CYP4F2, METTL25B, GZMM, WDR11, PLCH2, MRPS12, ATP5MC1, MIGA1, CFAP100, CTRL, ACSS3, KLF2, DHH, TMEM255A, MLLT3, FREM1, SWT1, UNCX, CCDC172, NAGA,
ZFP69B, GOLGA3, DDX27, SEPTIN5, ARMCX3, ITPRIPL1, METTL17, AMOTL1, NARS1, MED19, CORO2B, BEX3, DPH7, THAP8, RPS16, YBX1, SDR16C5, PHLPP1, DBT, DCAF5, DNAJB5, GDPD2, GPR37L1, HOXD11, ITGA6,
ASTL, TMPRSS4, LGALSL, GLCE, NUP133, GAN, GUK1, ANGPT4, FAM181B, COLGALT1, LDLRAP1, TRAJ52, VSX2, CHLSN, PTPRZ1, TRAV39, RUNX1, KRTAP1-5, GAD2, BASP1, POFUT1, RCC2, HAAO, UBC, WASF3,
ZNF623, CORO7, ENC1, YIF1A, ADAMTS6, MS4A5, CLDN12, NSUN4, NKRF, THAP4, NSUN2, ARHGAP17, NHS, TRIM67, PDZD8, OR3A1, NUDT4B, SLC5A3, MAPT, ARPC2, HLA-DQA1, TBC1D1, SKA3, LAMB1, BBX,
CD99, ATP5F1A, UBE3C, ALAS1, YOD1, MED9, ATPSCKMT, CREB3L1, METTL4, SNX14, ABCB10, PCNP, TMEM38B, NUDT8, MARCHF9, BUB1, FCN2, ENTPD1, AMPH, ARHGEF15, ZNF579, RBM42, ELAPOR2, POLDIP2, KLHDC8B,
RFX1, POLR2I, DOHH, FBXO32, SALL1, SFR1, SCRN3, DGLUCY, ASCL5, ADAR, TRAM2, CETN3, CXCL6, SLC27A4, FEZF2, ARL8B, TARS3, USP35, TP53, ISOC2, DPEP2, OVCA2, SLU7, ECPAS, RNF168,
CDC40, MKRN2, NUP210, GADD45B, SLC35A3, TMEM63A, TENT5C, ATP6AP1, SLAMF6, LSR, SGTA, CCDC14, PTGS2, ASPDH, SHISA9, ANKRD62, ADRA1D, H2BC18, ATP5MC2, NKX2-8, MAPK8, NADK2, ZNF250, HAS2, OR10H3,
DCTN6, TNFRSF9, OTUD5, MAPKAPK2, CCDC47, PRRX1, PRR13, CIAO2B, CNIH2, EBI3, CYREN, MTX2, SYPL1, RNF44, HOXB7, PRELID3A, PIK3R3, THOC3, MALL, RPP40, MEGF10, SPOPL, RAD23B, EFCAB8, PGBD1,
STARD9, TARS2, RCN1, RB1, BRD8, PARP1, RAB31, NUDT13, PLEKHH1, CADM3, NPM2, KLC2, B2M, KANK2, C2orf92, ATF3, HAUS2, AOAH, SP8, SEMA4F, LCE5A, CD59, CFAP58, IFT22, BAALC,
ATPAF1, UNC5B, RHOQ, TSN, MYC, COMT, ZKSCAN8, CHST15, WBP11, MYH14, NEIL1, TMEM33, RSKR, TIMM21, PAQR9, THEM4, CAPN9, ZNF93, ADARB2, CD300LG, GPD1L, RHEX, MATCAP2, COL5A1, SCTR,
CLCN4, CLVS1, LSM4, KCNE1, GTF2A1L, RNF123, ICAM1, SOS2, ENTPD3, RAPGEF5, TBCE, MYRF, GP1BB, CST9, SYNJ2BP, SYN1, CALCB, CYP1B1, ADGRA3, C1orf210, C9orf43, HSP90AB1, ST6GAL1, FRRS1L, TMEM254,
SH3RF1, TRIQK, RBP4, PKIG, TSPYL5, UBL7, POPDC2, ARHGAP8, HTR3C, C1orf35, SPINDOC, MAGI3, VCL, WDR49, CNOT12, APOM, DTX1, CYP2S1, MRPS22, MED10, HK2, TMC4, FSIP2, RPS6KA3, JRKL,
FECH, ACE, LRRC8E, STAMBPL1, THRA, ASCC3, ESRRB, ERFE, TMCO4, TAX1BP3, ATL2, LTAP1, DSEL, PIEZO1, KMO, KCNH4, PYROXD1, FAM216A, PPP4R4, TRDMT1, BCAS4, WDR89, RPL6, LRRN2, SKA2,
SLCO4C1, SNORC, ACVRL1, NAV2, THADA, OIP5, PYM1, C10orf143, ZNF280B, GATM, SEZ6L, DDX19A, ANAPC16, BAG3, IGFBP6, ADGRB1, ALPK2, GABRG2, SLC19A1, FYN, CINP, LYPD6B, FLVCR1, PNPLA7, OSGIN2,
QTRT2, GGT6, C1orf54, MROH7, MED26, JAK3, HOOK3, FETUB, GDNF, C19orf47, RPGRIP1L, SERHL2, GALNT14, MYO5A, CARS1, LMLN, ATP2A2, TYMS, GALNT16, LYPD1, PPA1, TSPAN6, FNTA, GALK2, ZFP37,
TP53TG5, NSUN7, AIF1L, EXOC1L, WDR43, SEZ6L2, NXPE3, EIF6, PRPH2, YARS1, PAM, RILPL1, TMEM178B, MRI1, DHCR7, DMXL2, SRPRB, BTNL2, PSMA2, GJB3, AKR1C2, IGHD6-13, CEP57, PRRT3, EYA4,
MOV10L1, STAT6, ATM, GJD4, LYPLA1, GRHL3, SKAP2, ZBTB12, PYCARD, RALGAPA2, CASS4, CDR2L, GRWD1, KCNV1, ITPR3, CASP2, KIF1B, SHISA8, ALMS1, TRPC4AP, GTF2I, EBAG9, TMEM14C, MRPL16, SDF2,
PDCD6, ARHGAP10, AHR, GAB3, TRIM5, TPM2, TXNL1, DNAAF11, COL22A1, OR2A7, CLTCL1, RNF149, SEC61A1, HADHA, FRRS1, ZNF414, ADAT1, FAM3A, VAT1L, RACK1, FAM3B, ZBTB7A, ATP6V1F, SKOR2, CCDC93,
IL33R, PHGDH, RAD17, FGL1, SLIT3, MYO9A, ILF3, SGTB, AFF1, KATNBL1, FHOD1, TP53INP1, ST6GALNAC4, TRIB2, PDZD7, AGTR1, SKIC3, CHD1, UACA, SYNDIG1L, EMID1, CIART, TFAP2C, CTF1, TXNDC15,
PRKAR2A, PTGES3L, AUH, PRRC2A, ILF2, NPR3, MANEA, OR4D2, CYP4F22, THRAP3, STH, FRAT1, RUVBL2, EFHB, ARVCF, SPATA24, GPD2, SUPT16H, RPL24, IMP3, PAM16, PLAC1, MT2A, TMEM25, SLC1A5,
C3orf49, ADGRL1, TMEM51, ADCY4, FST, FKBP15, TTLL1, ZNF615, NKX2-6, CEP85, CPN1, RESP18, TCF20, PID1, GPRASP2, TRBV6-4, RNF139, PDIA5, ABLIM2, DEFB125, NOP58, PTPRN, MAMLD1, TREX1, PIWIL1,
HRH1, TIMCC, CSHL1, CLMP, CELF2, RHNO1, BMP6, PROX2, CPQ, OSGIN1, PHF20L1, TMEM266, CHST2, DRC12, TAMM41, NET1, ADRB3, SYNGR1, ARL1, CHP2, PTPRM, NEK10, AP4M1, KISS1, VIPR1,
SDCBP, EBF4, FAM168A, PGPEP1, MBLAC1, P2RY11, JTB, DDIT4L, SRP68, HNRNPUL2, TRNT1, GHRH, AFP, CCDC74A, DAPL1, METTL3, CTPS2, PTH1R, TMEM87A, BTRC, SSU72, UBALD1, PNRC2, SLC1A7, OR2J2,
AKAIN1, HBEGF

Transcription factor: SUZ12 (SUZ12 polycomb repressive complex 2 subunit)
